mir148a
Homo sapiens, Harmonizome dataset GeneRIF Biological Term Annotations

Set type: biological term
Association: gene-biological term associations from literature-supported statements describing functions of genes
Measurement: association by literature curation

Genes (36):
MIR488, EPAS1, CCKBR, HLA-C, HLA-G, MIR34B, RUNX3, ROCK1, MIR20B, DNMT1, CDH1, MAFB, CDKN1B, MIR34C, IRS1, WNT10B, MIR138-2, MIR137, MIR155, CDC25B, CYP3A4, VIM, IGF1R, MIR152, GPER1,
NR1I2, SMAD2, RELA, MIR21, MMP7, BCL2, MIR148A, MIR214, RPS6KA5, MIR18B, CAND1
